GO term: fungal-type vacuole lumen
Species: Nakaseomyces glabratus CBS 138
Database: Gene Ontology annotations
Description: The volume enclosed within the vacuolar membrane of a vacuole, the shape of which correlates with cell cycle phase. An example of this structure is found in Saccharomyces cerevisiae.
Identifier: GO:0000328
Synonyms: lumen of vacuole with cell cycle-correlated morphology
Parent terms: is a vacuolar lumen; part of fungal-type vacuole
Aspect: cellular component
Evidence codes: IEA electronic annotation

Genes annotated directly (3):
- CAGL0E05148g: located in, IEA
- CAGL0E06226g: located in, IEA
- CAGL0G01430g: located in, IEA
